cellsreview
Homo sapiens, Harmonizome dataset GeneRIF Biological Term Annotations

Set type: biological term
Association: gene-biological term associations from literature-supported statements describing functions of genes
Measurement: association by literature curation

Genes (17):
PEBP1, B4GALT5, S100A8, GLS, CADM1, DAGLA, ABCB1, HSPA4, GSK3B, IL17A, HDAC6, TFAP2C, PLCB1, ACE, HES1, NR1I2, CAVIN1
